Organism: Homo sapiens
Source: miEAA, miRTarBase mature

microRNAs (12):
hsa-miR-1301-5p, hsa-miR-155-5p, hsa-miR-15a-5p, hsa-miR-16-5p, hsa-miR-224-3p, hsa-miR-299-5p, hsa-miR-302a-5p, hsa-miR-4474-5p, hsa-miR-522-3p, hsa-miR-5700, hsa-miR-6502-5p, hsa-miR-6822-3p

microRNA set: SLC35A1
